Organism: Homo sapiens
Source: TFLink, small- and large-scale evidence (part 5 of 5)

Targets, continued:
SPRING, SPRR2D, SPRR3, SPRR4, SPRTN, SPRY1, SPRY2, SPRY3, SPRY4, SPRYD3, SPRYD4, SPRYD7, SPSB1, SPSB2, SPSB3, SPSB4, SPTAN1, SPTB, SPTBN1, SPTBN2, SPTBN4, SPTBN5, SPTLC1, SPTLC2, SPTLC3,
SPTSSA, SPTSSB, SPTY2D1, SPX, SQLE, SQOR, SQSTM1, SRA1, SRBD1, SRC, SRCAP, SRCIN1, SRD5A1, SRD5A3, SREBF1, SREBF2, SREK1, SREK1IP1, SRF, SRFBP1, SRGAP1, SRGAP2, SRGAP2B, SRGAP2C, SRGAP3,
SRGN, SRI, SRL, SRM, SRMS, SRP14, SRP19, SRP54, SRP68, SRP72, SRP9, SRPK1, SRPK2, SRPK3, SRPRA, SRPRB, SRPX, SRPX2, SRR, SRRD, SRRM1, SRRM2, SRRM3, SRRM4, SRRM5,
SRRT, SRSF1, SRSF10, SRSF11, SRSF2, SRSF3, SRSF4, SRSF5, SRSF6, SRSF7, SRSF8, SRSF9, SRXN1, SS18, SS18L1, SS18L2, SSB, SSBP1, SSBP2, SSBP3, SSBP4, SSC4D, SSC5D, SSH1, SSH2,
SSH3, SSMEM1, SSNA1, SSPN, SSPOP, SSR1, SSR2, SSR3, SSR4, SSRP1, SST, SSTR1, SSTR2, SSTR4, SSTR5, SSU72, SSUH2, SSX1, SSX2, SSX2IP, SSX3, SSX5, SSX7, ST13, ST14,
ST18, ST20, ST3GAL1, ST3GAL2, ST3GAL3, ST3GAL4, ST3GAL5, ST3GAL6, ST6GAL1, ST6GAL2, ST6GALNAC1, ST6GALNAC2, ST6GALNAC3, ST6GALNAC4, ST6GALNAC5, ST6GALNAC6, ST7, ST7L, ST8SIA1, ST8SIA2, ST8SIA4, ST8SIA6, STAB1, STAB2, STAC,
STAC2, STAG1, STAG2, STAG3, STAM, STAM2, STAMBP, STAMBPL1, STAP2, STAR, STARD10, STARD13, STARD3, STARD3NL, STARD4, STARD5, STARD6, STARD7, STARD8, STARD9, STAT1, STAT2, STAT3, STAT4, STAT5A,
STAT5B, STAT6, STAU1, STAU2, STBD1, STC1, STC2, STEAP1, STEAP1B, STEAP2, STEAP3, STEAP4, STEEP1, STIL, STIM1, STIM2, STIMATE, STIMATE-MUSTN1, STING1, STIP1, STK10, STK11, STK11IP, STK16, STK17A,
STK17B, STK24, STK25, STK26, STK3, STK31, STK32A, STK32B, STK32C, STK33, STK35, STK36, STK38, STK38L, STK39, STK4, STK40, STKLD1, STMN1, STMN2, STMN3, STMND1, STMP1, STN1, STOM,
STOML1, STOML2, STON1, STON2, STOX1, STOX2, STPG1, STPG2, STPG4, STRA6, STRA8, STRADA, STRADB, STRAP, STRBP, STRIP1, STRIP2, STRN, STRN3, STRN4, STT3A, STT3B, STUB1, STUM, STX10,
STX11, STX12, STX16, STX16-NPEPL1, STX17, STX18, STX19, STX1A, STX1B, STX2, STX3, STX4, STX5, STX6, STX7, STX8, STXBP1, STXBP2, STXBP3, STXBP4, STXBP5, STXBP5L, STXBP6, STYK1, STYX,
STYXL1, SUB1, SUCLA2, SUCLG1, SUCLG2, SUCNR1, SUCO, SUDS3, SUFU, SUGCT, SUGP1, SUGP2, SUGT1, SULF1, SULF2, SULT1A1, SULT1A2, SULT1B1, SULT1C2, SULT1C3, SULT1C4, SULT2B1, SULT4A1, SULT6B1, SUMF1,
SUMF2, SUMO1, SUMO2, SUMO3, SUN1, SUN2, SUN3, SUN5, SUOX, SUPT16H, SUPT20H, SUPT3H, SUPT4H1, SUPT5H, SUPT6H, SUPT7L, SUPV3L1, SURF1, SURF2, SURF4, SURF6, SUSD1, SUSD3, SUSD4, SUSD5,
SUSD6, SUV39H1, SUV39H2, SUZ12, SV2A, SV2B, SV2C, SVBP, SVEP1, SVIL, SVIP, SVOP, SVOPL, SWAP70, SWI5, SWSAP1, SWT1, SYAP1, SYBU, SYCE1, SYCE1L, SYCE2, SYCE3, SYCP1, SYCP2,
SYCP2L, SYCP3, SYDE1, SYDE2, SYF2, SYK, SYMPK, SYN1, SYN2, SYN3, SYNC, SYNCRIP, SYNDIG1, SYNDIG1L, SYNE1, SYNE2, SYNE3, SYNE4, SYNGAP1, SYNGR1, SYNGR2, SYNGR3, SYNGR4, SYNJ1, SYNJ2,
SYNJ2BP, SYNJ2BP-COX16, SYNM, SYNPO, SYNPO2, SYNPR, SYNRG, SYP, SYPL1, SYPL2, SYS1, SYS1-DBNDD2, SYT1, SYT10, SYT11, SYT12, SYT13, SYT14, SYT17, SYT2, SYT3, SYT4, SYT5, SYT6, SYT7,
SYT8, SYT9, SYTL1, SYTL2, SYTL3, SYTL4, SYVN1, SZRD1, SZT2, TAAR8, TAB1, TAB2, TAB3, TAC1, TAC3, TACC1, TACC2, TACC3, TACO1, TACR1, TACR2, TACR3, TACSTD2, TADA1, TADA2B,
TADA3, TAF1, TAF10, TAF11, TAF12, TAF13, TAF15, TAF1A, TAF1B, TAF1C, TAF1D, TAF2, TAF3, TAF4, TAF4B, TAF5, TAF5L, TAF6, TAF6L, TAF7, TAF7L, TAF8, TAF9, TAF9B, TAFA1,
TAFA2, TAFA3, TAFA4, TAFA5, TAFAZZIN, TAGLN, TAGLN2, TAL1, TAL2, TALDO1, TAMALIN, TAMM41, TANC1, TANC2, TANGO2, TANGO6, TANK, TAOK1, TAOK2, TAOK3, TAP1, TAP2, TAPBP, TAPBPL, TAPT1,
TARBP1, TARBP2, TARDBP, TARS1, TARS2, TARS3, TAS1R1, TAS1R2, TAS1R3, TAS2R1, TAS2R14, TAS2R3, TAS2R38, TAS2R40, TAS2R46, TASL, TASOR, TASOR2, TASP1, TAT, TATDN1, TATDN2, TATDN3, TAX1BP1, TAX1BP3,
TBC1D1, TBC1D10A, TBC1D10B, TBC1D10C, TBC1D12, TBC1D13, TBC1D14, TBC1D15, TBC1D16, TBC1D17, TBC1D19, TBC1D2, TBC1D20, TBC1D21, TBC1D22A, TBC1D22B, TBC1D23, TBC1D24, TBC1D25, TBC1D2B, TBC1D30, TBC1D31, TBC1D32, TBC1D4, TBC1D5,
TBC1D7, TBC1D8, TBC1D8B, TBC1D9, TBC1D9B, TBCA, TBCB, TBCC, TBCCD1, TBCD, TBCE, TBCEL, TBCK, TBK1, TBKBP1, TBL1X, TBL1XR1, TBL1Y, TBL2, TBL3, TBP, TBPL1, TBR1, TBX1, TBX10,
TBX15, TBX18, TBX19, TBX2, TBX20, TBX21, TBX22, TBX3, TBX4, TBX6, TBXA2R, TBXAS1, TBXT, TC2N, TCAF1, TCAF2C, TCAIM, TCAP, TCEA1, TCEA2, TCEA3, TCEAL1, TCEAL3, TCEAL4, TCEAL7,
TCEAL8, TCEAL9, TCEANC, TCEANC2, TCERG1, TCERG1L, TCF12, TCF19, TCF20, TCF23, TCF24, TCF25, TCF3, TCF4, TCF7, TCF7L1, TCF7L2, TCFL5, TCHH, TCHP, TCIRG1, TCL1A, TCN1, TCN2, TCOF1,
TCP1, TCP11, TCP11L1, TCP11L2, TCTA, TCTN1, TCTN2, TCTN3, TDG, TDH, TDP1, TDP2, TDRD1, TDRD10, TDRD12, TDRD15, TDRD3, TDRD5, TDRD7, TDRD9, TDRKH, TDRP, TEAD1, TEAD2, TEAD3,
TEAD4, TEC, TECPR1, TECPR2, TECR, TEDC1, TEDC2, TEF, TEFM, TEK, TEKT1, TEKT2, TEKT3, TEKT5, TEKTIP1, TELO2, TEN1, TENM2, TENM3, TENM4, TENT2, TENT4A, TENT4B, TENT5A, TENT5B,
TENT5C, TEP1, TEPSIN, TERB1, TERB2, TERF1, TERF2, TERF2IP, TERT, TES, TESC, TESK1, TESK2, TESMIN, TESPA1, TET1, TET2, TET3, TEX10, TEX101, TEX13B, TEX14, TEX15, TEX19, TEX2,
TEX22, TEX26, TEX261, TEX264, TEX29, TEX30, TEX36, TEX38, TEX44, TEX47, TEX48, TEX50, TEX52, TEX53, TEX55, TEX9, TF, TFAM, TFAP2A, TFAP2B, TFAP2C, TFAP2E, TFAP4, TFB1M, TFB2M,
TFCP2, TFCP2L1, TFDP1, TFDP2, TFE3, TFEB, TFEC, TFF1, TFF3, TFG, TFIP11, TFPI, TFPI2, TFPT, TFR2, TFRC, TG, TGDS, TGFA, TGFB1, TGFB1I1, TGFB2, TGFB3, TGFBI, TGFBR1,
TGFBR2, TGFBR3, TGFBR3L, TGFBRAP1, TGIF1, TGIF2, TGIF2-RAB5IF, TGM1, TGM2, TGM3, TGM5, TGM6, TGM7, TGOLN2, TGS1, TH, THADA, THAP1, THAP10, THAP11, THAP12, THAP2, THAP3, THAP4, THAP5,
THAP6, THAP7, THAP8, THAP9, THBD, THBS1, THBS2, THBS3, THBS4, THEM4, THEM6, THEMIS2, THG1L, THNSL1, THNSL2, THOC1, THOC2, THOC3, THOC5, THOC6, THOC7, THOP1, THPO, THRA, THRAP3,
THRB, THRSP, THSD1, THSD4, THSD7A, THSD7B, THSD8, THTPA, THUMPD1, THUMPD2, THUMPD3, THY1, THYN1, TIA1, TIAL1, TIAM1, TIAM2, TICAM1, TICAM2, TICRR, TIE1, TIFA, TIGAR, TIGD1, TIGD2,
TIGD3, TIGD4, TIGD5, TIGD6, TIGD7, TIGIT, TIMCC, TIMELESS, TIMM10, TIMM10B, TIMM13, TIMM17A, TIMM17B, TIMM21, TIMM22, TIMM23, TIMM23B, TIMM29, TIMM44, TIMM50, TIMM8A, TIMM8B, TIMM9, TIMMDC1, TIMP1,
TIMP2, TIMP3, TINAGL1, TINCR, TINF2, TIPARP, TIPE1, TIPE2, TIPE3, TIPIN, TIPRL, TIRAP, TJAP1, TJP1, TJP2, TJP3, TK1, TK2, TKFC, TKT, TKTL1, TLCD1, TLCD2, TLCD3A, TLCD3B,
TLCD4, TLCD4-RWDD3, TLCD5, TLDC2, TLE1, TLE2, TLE3, TLE4, TLE5, TLE6, TLK1, TLK2, TLL1, TLL2, TLN1, TLN2, TLNRD1, TLR1, TLR2, TLR3, TLR5, TLR6, TLR7, TLX1, TLX2,
TLX3, TM2D1, TM2D2, TM2D3, TM4SF1, TM4SF19, TM4SF4, TM4SF5, TM6SF1, TM6SF2, TM7SF2, TM7SF3, TM9SF1, TM9SF2, TM9SF3, TM9SF4, TMA16, TMA7, TMBIM1, TMBIM4, TMBIM6, TMC1, TMC2, TMC3, TMC4,
TMC5, TMC6, TMC7, TMC8, TMCC1, TMCC2, TMCC3, TMCO1, TMCO2, TMCO4, TMCO5A, TMCO6, TMED1, TMED10, TMED2, TMED3, TMED4, TMED5, TMED7, TMED8, TMED9, TMEFF1, TMEFF2, TMEM100, TMEM101,
TMEM102, TMEM105, TMEM106A, TMEM106B, TMEM106C, TMEM107, TMEM108, TMEM109, TMEM11, TMEM115, TMEM116, TMEM117, TMEM119, TMEM120A, TMEM120B, TMEM121, TMEM121B, TMEM123, TMEM125, TMEM126A, TMEM126B, TMEM127, TMEM128, TMEM129, TMEM130,
TMEM131, TMEM131L, TMEM132A, TMEM132B, TMEM132C, TMEM132D, TMEM132E, TMEM134, TMEM135, TMEM138, TMEM140, TMEM141, TMEM143, TMEM144, TMEM145, TMEM147, TMEM14A, TMEM14B, TMEM14C, TMEM150A, TMEM150B, TMEM150C, TMEM151A, TMEM151B, TMEM154,
TMEM156, TMEM158, TMEM160, TMEM161A, TMEM161B, TMEM163, TMEM164, TMEM165, TMEM167A, TMEM167B, TMEM168, TMEM169, TMEM17, TMEM170A, TMEM170B, TMEM171, TMEM174, TMEM175, TMEM177, TMEM178A, TMEM178B, TMEM179, TMEM179B, TMEM18, TMEM181,
TMEM182, TMEM183A, TMEM184A, TMEM184B, TMEM184C, TMEM185A, TMEM185B, TMEM186, TMEM187, TMEM190, TMEM191B, TMEM191C, TMEM192, TMEM196, TMEM198, TMEM200A, TMEM200B, TMEM200C, TMEM201, TMEM202, TMEM203, TMEM204, TMEM205, TMEM208, TMEM209,
TMEM210, TMEM214, TMEM215, TMEM216, TMEM217, TMEM218, TMEM219, TMEM220, TMEM221, TMEM222, TMEM223, TMEM225B, TMEM229A, TMEM229B, TMEM230, TMEM231, TMEM232, TMEM233, TMEM234, TMEM237, TMEM238, TMEM240, TMEM242, TMEM243, TMEM244,
TMEM245, TMEM247, TMEM248, TMEM25, TMEM250, TMEM253, TMEM254, TMEM255A, TMEM255B, TMEM256, TMEM256-PLSCR3, TMEM258, TMEM259, TMEM26, TMEM260, TMEM263, TMEM266, TMEM267, TMEM268, TMEM270, TMEM272, TMEM273, TMEM33, TMEM35B, TMEM37,
TMEM38A, TMEM38B, TMEM39A, TMEM39B, TMEM40, TMEM41A, TMEM41B, TMEM42, TMEM43, TMEM44, TMEM45A, TMEM45B, TMEM47, TMEM50A, TMEM50B, TMEM51, TMEM52, TMEM52B, TMEM53, TMEM54, TMEM59, TMEM59L, TMEM60, TMEM61, TMEM62,
TMEM63A, TMEM63B, TMEM63C, TMEM64, TMEM65, TMEM67, TMEM68, TMEM69, TMEM70, TMEM71, TMEM72, TMEM74, TMEM74B, TMEM78, TMEM79, TMEM80, TMEM82, TMEM86A, TMEM87A, TMEM87B, TMEM8B, TMEM9, TMEM91, TMEM92, TMEM94,
TMEM97, TMEM98, TMEM9B, TMF1, TMIE, TMIGD2, TMIGD3, TMLHE, TMOD1, TMOD2, TMOD3, TMPO, TMPPE, TMPRSS11B, TMPRSS11E, TMPRSS11F, TMPRSS12, TMPRSS13, TMPRSS2, TMPRSS3, TMPRSS4, TMPRSS6, TMPRSS9, TMSB10, TMSB15A,
TMSB15B, TMSB4X, TMT1A, TMT1B, TMTC1, TMTC2, TMTC3, TMTC4, TMUB1, TMUB2, TMX1, TMX2, TMX3, TMX4, TNC, TNF, TNFAIP1, TNFAIP2, TNFAIP3, TNFAIP8, TNFRSF10A, TNFRSF10B, TNFRSF10C, TNFRSF10D, TNFRSF11A,
TNFRSF11B, TNFRSF12A, TNFRSF13C, TNFRSF14, TNFRSF18, TNFRSF19, TNFRSF1A, TNFRSF1B, TNFRSF21, TNFRSF25, TNFRSF6B, TNFRSF8, TNFRSF9, TNFSF10, TNFSF11, TNFSF12, TNFSF13, TNFSF4, TNFSF9, TNIK, TNIP1, TNIP2, TNIP3, TNK1, TNK2,
TNKS, TNKS2, TNNC1, TNNC2, TNNI1, TNNI2, TNNI3K, TNNT1, TNNT2, TNP1, TNP2, TNPO1, TNPO2, TNPO3, TNRC18, TNRC6A, TNRC6B, TNRC6C, TNS1, TNS2, TNS3, TNS4, TNXB, TOB1, TOB2,
TOE1, TOGARAM1, TOLLIP, TOM1, TOM1L1, TOM1L2, TOMM20, TOMM20L, TOMM22, TOMM34, TOMM40, TOMM40L, TOMM5, TOMM6, TOMM7, TOMM70, TONSL, TOP1, TOP1MT, TOP2A, TOP2B, TOP3A, TOP3B, TOP6BL, TOPAZ1,
TOPBP1, TOPORS, TOR1A, TOR1AIP1, TOR1AIP2, TOR1B, TOR2A, TOR3A, TOR4A, TOX, TOX2, TOX3, TOX4, TP53, TP53BP1, TP53BP2, TP53I11, TP53I13, TP53I3, TP53INP1, TP53INP2, TP53RK, TP53TG5, TP63, TP73,
TPBG, TPCN1, TPCN2, TPD52, TPD52L1, TPD52L2, TPGS1, TPGS2, TPH2, TPI1, TPK1, TPM1, TPM2, TPM3, TPM4, TPMT, TPP1, TPP2, TPPP, TPPP3, TPR, TPRA1, TPRG1, TPRG1L, TPRKB,
TPRN, TPSB2, TPST1, TPST2, TPT1, TPTE, TPTE2, TPX2, TRA2A, TRA2B, TRABD, TRABD2A, TRABD2B, TRAC, TRADD, TRAF1, TRAF2, TRAF3, TRAF3IP2, TRAF4, TRAF5, TRAF6, TRAF7, TRAFD1, TRAIP,
TRAJ30, TRAJ61, TRAJ7, TRAK1, TRAK2, TRAM1, TRAM1L1, TRAM2, TRANK1, TRAP1, TRAPPC1, TRAPPC10, TRAPPC11, TRAPPC12, TRAPPC13, TRAPPC14, TRAPPC2, TRAPPC2B, TRAPPC2L, TRAPPC3, TRAPPC4, TRAPPC5, TRAPPC6A, TRAPPC6B, TRAPPC8,
TRAPPC9, TRAV10, TRAV12-1, TRAV13-2, TRAV2, TRAV20, TRAV22, TRAV25, TRAV40, TRAV6, TRAV7, TRAV8-2, TRAV8-4, TRBJ2-1, TRBJ2-2, TRBJ2-2P, TRBJ2-3, TRBJ2-4, TRBJ2-5, TRBJ2-6, TRBJ2-7, TRBV11-1, TRBV15, TRBV20-1, TRBV24-1,
TRBV5-1, TRBV5-4, TRBV6-2, TRDC, TRDJ4, TRDMT1, TREM2, TREML2, TRERF1, TREX1, TREX2, TRGJP, TRGV4, TRH, TRHDE, TRIAP1, TRIB1, TRIB2, TRIB3, TRIL, TRIM11, TRIM13, TRIM14, TRIM16, TRIM16L,
TRIM17, TRIM2, TRIM21, TRIM23, TRIM24, TRIM25, TRIM26, TRIM27, TRIM28, TRIM29, TRIM3, TRIM32, TRIM33, TRIM34, TRIM35, TRIM36, TRIM37, TRIM38, TRIM39, TRIM4, TRIM41, TRIM43, TRIM43B, TRIM44, TRIM45,
TRIM46, TRIM47, TRIM5, TRIM52, TRIM54, TRIM56, TRIM59, TRIM6, TRIM6-TRIM34, TRIM61, TRIM62, TRIM65, TRIM66, TRIM67, TRIM68, TRIM69, TRIM7, TRIM71, TRIM8, TRIM9, TRIML1, TRIO, TRIOBP, TRIP10, TRIP11,
TRIP12, TRIP13, TRIP4, TRIP6, TRIQK, TRIR, TRIT1, TRMO, TRMT1, TRMT10A, TRMT10B, TRMT10C, TRMT11, TRMT112, TRMT13, TRMT1L, TRMT2A, TRMT2B, TRMT44, TRMT5, TRMT6, TRMT61A, TRMT61B, TRMT9B, TRMU,
TRNAU1AP, TRNP1, TRNT1, TRO, TROAP, TRPA1, TRPC1, TRPC3, TRPC4, TRPC4AP, TRPC6, TRPC7, TRPM2, TRPM3, TRPM4, TRPM6, TRPM7, TRPM8, TRPS1, TRPT1, TRPV1, TRPV2, TRPV3, TRPV4, TRPV6,
TRRAP, TRUB1, TRUB2, TSACC, TSBP1, TSC1, TSC2, TSC22D1, TSC22D2, TSC22D3, TSC22D4, TSEN15, TSEN2, TSEN34, TSEN54, TSFM, TSG101, TSGA10, TSGA13, TSHR, TSHZ1, TSHZ2, TSHZ3, TSKS, TSKU,
TSLIG1, TSLIG2, TSLIG3A, TSLIG3B, TSLIG3C, TSLP, TSN, TSNARE1, TSNAX, TSNAX-DISC1, TSNAXIP1, TSPAN1, TSPAN10, TSPAN11, TSPAN12, TSPAN13, TSPAN14, TSPAN15, TSPAN16, TSPAN17, TSPAN18, TSPAN19, TSPAN2, TSPAN3, TSPAN31,
TSPAN33, TSPAN4, TSPAN5, TSPAN6, TSPAN7, TSPAN8, TSPAN9, TSPEAR, TSPO, TSPOAP1, TSPY2, TSPYL1, TSPYL2, TSPYL4, TSPYL5, TSR1, TSR2, TSR3, TSSC4, TSSK3, TSSK6, TST, TSTD1, TSTD2, TSTD3P,
TTBK1, TTBK2, TTC1, TTC12, TTC13, TTC14, TTC16, TTC17, TTC19, TTC21A, TTC21B, TTC22, TTC23, TTC23L, TTC24, TTC27, TTC28, TTC29, TTC3, TTC31, TTC32, TTC33, TTC38, TTC39A, TTC39B,
TTC39C, TTC4, TTC5, TTC6, TTC7A, TTC7B, TTC8, TTC9, TTC9B, TTC9C, TTF1, TTF2, TTI1, TTI2, TTK, TTL, TTLL1, TTLL11, TTLL12, TTLL13, TTLL3, TTLL4, TTLL5, TTLL6, TTLL7,
TTLL9, TTPA, TTPAL, TTR, TTYH1, TTYH2, TTYH3, TUB, TUBA1A, TUBA1B, TUBA1C, TUBA3C, TUBA4A, TUBA4B, TUBA8, TUBAL3, TUBB, TUBB2A, TUBB2B, TUBB3, TUBB4A, TUBB4B, TUBB6, TUBB8, TUBD1,
TUBE1, TUBG1, TUBG2, TUBGCP2, TUBGCP3, TUBGCP4, TUBGCP5, TUBGCP6, TUFM, TUFT1, TULP1, TULP2, TULP3, TULP4, TUSC1, TUSC2, TUSC3, TUT1, TUT4, TUT7, TVP23A, TVP23B, TVP23C, TWF1, TWF2,
TWIST1, TWIST2, TWNK, TWSG1, TXK, TXLNA, TXLNB, TXLNG, TXN, TXN2, TXNDC11, TXNDC12, TXNDC15, TXNDC16, TXNDC17, TXNDC2, TXNDC5, TXNDC9, TXNIP, TXNL1, TXNL4A, TXNL4B, TXNRD1, TXNRD2, TXNRD3,
TYK2, TYMP, TYMS, TYRO3, TYSND1, TYW1, TYW1B, TYW2, TYW3, TYW5, TZMP1, U2AF1, U2AF1L4, U2AF2, U2SURP, UACA, UAP1, UAP1L1, UBA1, UBA2, UBA3, UBA5, UBA52, UBA6, UBAC1,
UBAC2, UBALD1, UBALD2, UBAP1, UBAP1L, UBAP2, UBAP2L, UBASH3B, UBB, UBC, UBE2A, UBE2B, UBE2C, UBE2D1, UBE2D2, UBE2D3, UBE2D4, UBE2E1, UBE2E2, UBE2E3, UBE2F, UBE2F-SCLY, UBE2G1, UBE2G2, UBE2H,
UBE2I, UBE2J1, UBE2J2, UBE2K, UBE2L3, UBE2L5, UBE2L6, UBE2M, UBE2N, UBE2O, UBE2Q1, UBE2Q2, UBE2Q2P16, UBE2QL1, UBE2R2, UBE2S, UBE2T, UBE2U, UBE2V1, UBE2V2, UBE2W, UBE2Z, UBE3A, UBE3B, UBE3C,
UBE3D, UBE4A, UBE4B, UBFD1, UBIAD1, UBL3, UBL4A, UBL5, UBL7, UBLCP1, UBN1, UBN2, UBOX5, UBP1, UBQLN1, UBQLN2, UBQLN3, UBQLN4, UBR1, UBR2, UBR3, UBR4, UBR5, UBR7, UBTD1,
UBTD2, UBTF, UBXN1, UBXN11, UBXN2A, UBXN2B, UBXN4, UBXN6, UBXN7, UBXN8, UCHL3, UCHL5, UCK1, UCK2, UCKL1, UCN2, UCP1, UCP2, UEVLD, UFC1, UFD1, UFL1, UFM1, UFSP1, UFSP2,
UGCG, UGDH, UGGT1, UGGT2, UGP2, UGT1A6, UGT2B7, UGT3A2, UGT8, UHMK1, UHRF1, UHRF2, UIMC1, ULBP1, ULBP2, ULBP3, ULK1, ULK2, ULK3, ULK4, UMAD1, UMODL1, UMPS, UNC119, UNC119B,
UNC13A, UNC13B, UNC13C, UNC13D, UNC45A, UNC50, UNC5A, UNC5B, UNC5C, UNC5CL, UNC5D, UNC79, UNC80, UNC93B1, UNG, UNK, UNKL, UPB1, UPF1, UPF2, UPF3A, UPF3B, UPK1A, UPK2, UPK3A,
UPK3B, UPK3BL1, UPP1, UPP2, UPRT, UQCC1, UQCC2, UQCC3, UQCC4, UQCC5, UQCC6, UQCR10, UQCR11, UQCRB, UQCRC1, UQCRC2, UQCRFS1, UQCRH, UQCRQ, URB1, URB2, URGCP, URGCP-MRPS24, URI1, URM1,
UROD, UROS, USB1, USE1, USF1, USF2, USF3, USH1C, USH1G, USH2A, USHBP1, USO1, USP1, USP10, USP11, USP12, USP13, USP14, USP15, USP16, USP17L24, USP18, USP19, USP2, USP20,
USP21, USP22, USP24, USP25, USP27X, USP28, USP29, USP3, USP30, USP31, USP32, USP33, USP34, USP35, USP36, USP37, USP38, USP39, USP4, USP40, USP41P, USP42, USP43, USP44, USP45,
USP46, USP47, USP48, USP49, USP5, USP51, USP53, USP54, USP6, USP6NL, USP7, USP8, USP9X, USPL1, UST, UTF1, UTP11, UTP14A, UTP15, UTP18, UTP20, UTP23, UTP25, UTP3, UTP4,
UTP6, UTRN, UTS2, UTS2B, UTY, UVRAG, UVSSA, UXS1, UXT, VAC14, VAMP1, VAMP2, VAMP3, VAMP4, VAMP7, VAMP8, VANGL1, VANGL2, VAPA, VAPB, VARS1, VARS2, VASH1, VASH2, VASN,
VASP, VAT1, VAT1L, VAV1, VAV2, VAV3, VAX2, VBP1, VCAM1, VCAN, VCF1, VCF2, VCL, VCP, VCPIP1, VCPKMT, VDAC1, VDAC2, VDAC3, VDR, VEGFA, VEGFB, VEGFC, VEGFD, VEPH1,
VEZF1, VEZT, VGF, VGLL2, VGLL3, VGLL4, VHL, VIL1, VILL, VIM, VIPAS39, VIPR1, VIPR2, VIRMA, VIT, VKORC1, VKORC1L1, VLDLR, VMA12, VMA21, VMA22, VMAC, VMO1, VMP1, VN1R2,
VN1R4, VNN1, VOPP1, VPREB3, VPS11, VPS13A, VPS13B, VPS13C, VPS13D, VPS16, VPS18, VPS25, VPS26A, VPS26B, VPS26C, VPS28, VPS29, VPS33A, VPS33B, VPS35, VPS35L, VPS36, VPS37A, VPS37B, VPS37C,
VPS37D, VPS39, VPS41, VPS45, VPS4A, VPS4B, VPS50, VPS51, VPS52, VPS53, VPS54, VPS72, VPS8, VPS9D1, VRK1, VRK2, VRK3, VRTN, VSIG1, VSIG10, VSIG10L, VSIG8, VSIR, VSNL1, VSTM1,
VSTM2A, VSTM2L, VSTM4, VSTM5, VSX2, VTA1, VTCN1, VTI1A, VTI1B, VTN, VWA1, VWA2, VWA3A, VWA3B, VWA5A, VWA5B2, VWA7, VWA8, VWC2L, VWCE, VWDE, VWF, VXN, WAC, WAPL,
WARS1, WARS2, WAS, WASF1, WASF2, WASF3, WASHC2A, WASHC2C, WASHC3, WASHC4, WASHC5, WASL, WBP1, WBP11, WBP1L, WBP2, WBP2NL, WBP4, WDCP, WDFY1, WDFY2, WDFY3, WDFY4, WDHD1, WDPCP,
WDR1, WDR11, WDR12, WDR13, WDR17, WDR18, WDR19, WDR20, WDR24, WDR25, WDR26, WDR27, WDR3, WDR31, WDR33, WDR35, WDR36, WDR37, WDR38, WDR4, WDR41, WDR43, WDR44, WDR45, WDR45B,
WDR46, WDR47, WDR48, WDR49, WDR5, WDR53, WDR54, WDR55, WDR59, WDR5B, WDR6, WDR62, WDR64, WDR7, WDR70, WDR72, WDR73, WDR74, WDR75, WDR76, WDR77, WDR81, WDR82, WDR83, WDR83OS,
WDR86, WDR87, WDR89, WDR90, WDR91, WDR93, WDR97, WDSUB1, WDTC1, WEE1, WFDC1, WFDC2, WFDC3, WFDC6, WFIKKN1, WFIKKN2, WFS1, WHAMM, WHR1, WHRN, WIF1, WIPF1, WIPF2, WIPF3, WIPI1,
WIPI2, WIZ, WLS, WNK1, WNK2, WNK3, WNK4, WNT1, WNT10A, WNT10B, WNT11, WNT16, WNT2, WNT2B, WNT3, WNT3A, WNT4, WNT5A, WNT5B, WNT6, WNT7A, WNT7B, WNT9A, WNT9B, WRAP53,
WRAP73, WRN, WRNIP1, WSB1, WSB2, WSCD1, WSCD2, WT1, WTAP, WTIP, WWC1, WWC2, WWC3, WWOX, WWP1, WWP2, WWTR1, XAB2, XAF1, XAGE2, XAGE5, XBP1, XDH, XIAP, XK,
XKR3, XKR5, XKR6, XKR8, XKR9, XKRX, XPA, XPC, XPNPEP1, XPNPEP3, XPO1, XPO4, XPO5, XPO6, XPO7, XPOT, XPR1, XRCC1, XRCC2, XRCC3, XRCC4, XRCC5, XRCC6, XRN1, XRN2,
XRRA1, XTBD1, XXYLT1, XYLB, XYLT1, XYLT2, YAE1, YAF2, YAP1, YARS1, YARS2, YBEY, YBX1, YBX2, YBX3, YDJC, YEATS2, YEATS4, YES1, YIF1A, YIF1B, YIPF1, YIPF2, YIPF3, YIPF4,
YIPF5, YIPF6, YIPF7, YJEFN3, YJU2, YJU2B, YKT6, YLPM1, YME1L1, YOD1, YPEL1, YPEL2, YPEL3, YPEL4, YPEL5, YRDC, YTHDC1, YTHDC2, YTHDF1, YTHDF2, YTHDF3, YWHAB, YWHAE, YWHAG, YWHAH,
YWHAQ, YWHAZ, YY1, YY1AP1, YY2, ZAP70, ZAR1, ZAR1L, ZBBX, ZBED1, ZBED11, ZBED3, ZBED4, ZBED5, ZBED6, ZBED8, ZBED8L, ZBTB1, ZBTB10, ZBTB11, ZBTB12, ZBTB14, ZBTB16, ZBTB17, ZBTB18,
ZBTB2, ZBTB20, ZBTB21, ZBTB22, ZBTB24, ZBTB25, ZBTB26, ZBTB3, ZBTB32, ZBTB33, ZBTB34, ZBTB35, ZBTB37, ZBTB38, ZBTB39, ZBTB4, ZBTB40, ZBTB41, ZBTB42, ZBTB43, ZBTB44, ZBTB45, ZBTB46, ZBTB47, ZBTB48,
ZBTB49, ZBTB5, ZBTB6, ZBTB7A, ZBTB7B, ZBTB7C, ZBTB8A, ZBTB8B, ZBTB9, ZC2HC1A, ZC2HC1C, ZC3H10, ZC3H11A, ZC3H11D, ZC3H12A, ZC3H12B, ZC3H12C, ZC3H12D, ZC3H13, ZC3H14, ZC3H15, ZC3H18, ZC3H3, ZC3H4, ZC3H6,
ZC3H7A, ZC3H7B, ZC3H8, ZC3HAV1, ZC3HAV1L, ZC3HC1, ZC4H2, ZCCHC10, ZCCHC12, ZCCHC14, ZCCHC17, ZCCHC18, ZCCHC2, ZCCHC24, ZCCHC3, ZCCHC4, ZCCHC7, ZCCHC8, ZCCHC9, ZCRB1, ZCWPW1, ZCWPW2, ZDBF2, ZDHHC1, ZDHHC11,
ZDHHC12, ZDHHC13, ZDHHC14, ZDHHC15, ZDHHC16, ZDHHC17, ZDHHC18, ZDHHC19, ZDHHC2, ZDHHC20, ZDHHC21, ZDHHC22, ZDHHC23, ZDHHC24, ZDHHC3, ZDHHC4, ZDHHC5, ZDHHC6, ZDHHC7, ZDHHC8, ZDHHC9, ZEB1, ZEB2, ZER1, ZFAND1,
ZFAND2A, ZFAND2B, ZFAND3, ZFAND4, ZFAND5, ZFAND6, ZFAT, ZFC3H1, ZFHX2, ZFHX3, ZFHX4, ZFP1, ZFP14, ZFP2, ZFP28, ZFP30, ZFP36, ZFP36L1, ZFP36L2, ZFP37, ZFP41, ZFP62, ZFP64, ZFP69, ZFP69B,
ZFP82, ZFP90, ZFP91, ZFP91-CNTF, ZFPL1, ZFPM1, ZFPM2, ZFR, ZFR2, ZFTA, ZFTRAF1, ZFX, ZFY, ZFYVE1, ZFYVE16, ZFYVE19, ZFYVE21, ZFYVE26, ZFYVE27, ZFYVE28, ZFYVE9, ZG16, ZG16B, ZGPAT, ZGRF1,
ZHX1, ZHX1-C8orf76, ZHX2, ZHX3, ZIC1, ZIC2, ZIC3, ZIC4, ZIC5, ZIK1, ZIM2, ZKSCAN1, ZKSCAN2, ZKSCAN3, ZKSCAN4, ZKSCAN5, ZKSCAN7, ZKSCAN8, ZMAT1, ZMAT2, ZMAT3, ZMAT4, ZMAT5, ZMIZ1, ZMIZ2,
ZMPSTE24, ZMYM1, ZMYM2, ZMYM3, ZMYM4, ZMYM5, ZMYM6, ZMYND10, ZMYND11, ZMYND12, ZMYND15, ZMYND19, ZMYND8, ZNF10, ZNF100, ZNF101, ZNF106, ZNF107, ZNF112, ZNF114, ZNF117, ZNF12, ZNF121, ZNF124, ZNF132,
ZNF133, ZNF134, ZNF135, ZNF136, ZNF138, ZNF14, ZNF140, ZNF141, ZNF142, ZNF143, ZNF146, ZNF148, ZNF155, ZNF157, ZNF16, ZNF160, ZNF165, ZNF169, ZNF17, ZNF174, ZNF175, ZNF177, ZNF18, ZNF180, ZNF181,
ZNF182, ZNF184, ZNF185, ZNF189, ZNF19, ZNF195, ZNF197, ZNF2, ZNF20, ZNF200, ZNF202, ZNF205, ZNF207, ZNF211, ZNF212, ZNF213, ZNF214, ZNF215, ZNF217, ZNF219, ZNF22, ZNF221, ZNF222, ZNF223, ZNF224,
ZNF225, ZNF226, ZNF227, ZNF229, ZNF23, ZNF230, ZNF232, ZNF233, ZNF234, ZNF235, ZNF236, ZNF239, ZNF24, ZNF248, ZNF25, ZNF250, ZNF251, ZNF253, ZNF254, ZNF256, ZNF257, ZNF26, ZNF260, ZNF263, ZNF264,
ZNF266, ZNF267, ZNF268, ZNF273, ZNF274, ZNF275, ZNF276, ZNF277, ZNF28, ZNF280B, ZNF280C, ZNF280D, ZNF281, ZNF282, ZNF283, ZNF284, ZNF285, ZNF286A, ZNF286B, ZNF287, ZNF292, ZNF296, ZNF3, ZNF30, ZNF300,
ZNF302, ZNF304, ZNF311, ZNF316, ZNF317, ZNF318, ZNF319, ZNF32, ZNF320, ZNF321P, ZNF322, ZNF324, ZNF324B, ZNF326, ZNF329, ZNF331, ZNF333, ZNF334, ZNF335, ZNF337, ZNF33A, ZNF33B, ZNF34, ZNF341, ZNF343,
ZNF345, ZNF346, ZNF347, ZNF35, ZNF350, ZNF354A, ZNF354B, ZNF354C, ZNF358, ZNF362, ZNF365, ZNF367, ZNF37A, ZNF382, ZNF383, ZNF384, ZNF385A, ZNF385B, ZNF385D, ZNF391, ZNF394, ZNF395, ZNF396, ZNF397, ZNF398,
ZNF404, ZNF407, ZNF408, ZNF41, ZNF410, ZNF414, ZNF415, ZNF416, ZNF417, ZNF418, ZNF419, ZNF420, ZNF423, ZNF425, ZNF426, ZNF428, ZNF429, ZNF43, ZNF430, ZNF431, ZNF432, ZNF433, ZNF436, ZNF438, ZNF439,
ZNF44, ZNF440, ZNF441, ZNF442, ZNF443, ZNF444, ZNF445, ZNF446, ZNF449, ZNF45, ZNF451, ZNF454, ZNF460, ZNF461, ZNF462, ZNF467, ZNF468, ZNF469, ZNF470, ZNF471, ZNF473, ZNF48, ZNF480, ZNF483, ZNF484,
ZNF485, ZNF486, ZNF487, ZNF488, ZNF490, ZNF491, ZNF492, ZNF493, ZNF496, ZNF497, ZNF500, ZNF501, ZNF502, ZNF503, ZNF506, ZNF507, ZNF510, ZNF511, ZNF511-PRAP1, ZNF512, ZNF512B, ZNF513, ZNF514, ZNF516, ZNF517,
ZNF518A, ZNF518B, ZNF519, ZNF521, ZNF524, ZNF525, ZNF526, ZNF527, ZNF528, ZNF529, ZNF530, ZNF532, ZNF534, ZNF536, ZNF540, ZNF543, ZNF544, ZNF546, ZNF547, ZNF548, ZNF549, ZNF550, ZNF551, ZNF552, ZNF554,
ZNF555, ZNF556, ZNF557, ZNF558, ZNF559, ZNF560, ZNF561, ZNF562, ZNF563, ZNF564, ZNF565, ZNF566, ZNF567, ZNF568, ZNF569, ZNF57, ZNF570, ZNF571, ZNF572, ZNF573, ZNF574, ZNF575, ZNF576, ZNF577, ZNF578,
ZNF579, ZNF580, ZNF581, ZNF582, ZNF583, ZNF584, ZNF585A, ZNF585B, ZNF586, ZNF587, ZNF587B, ZNF589, ZNF592, ZNF593, ZNF594, ZNF595, ZNF596, ZNF597, ZNF598, ZNF599, ZNF600, ZNF605, ZNF606, ZNF607, ZNF608,
ZNF609, ZNF610, ZNF611, ZNF613, ZNF614, ZNF615, ZNF616, ZNF618, ZNF619, ZNF620, ZNF621, ZNF622, ZNF623, ZNF624, ZNF625, ZNF625-ZNF20, ZNF626, ZNF627, ZNF628, ZNF629, ZNF630, ZNF638, ZNF639, ZNF641, ZNF644,
ZNF646, ZNF648, ZNF649, ZNF652, ZNF653, ZNF654, ZNF655, ZNF658, ZNF66, ZNF660, ZNF662, ZNF664, ZNF665, ZNF667, ZNF668, ZNF669, ZNF670, ZNF670-ZNF695, ZNF671, ZNF672, ZNF674, ZNF675, ZNF677, ZNF678, ZNF680,
ZNF681, ZNF682, ZNF683, ZNF684, ZNF687, ZNF688, ZNF689, ZNF69, ZNF691, ZNF692, ZNF695, ZNF696, ZNF697, ZNF699, ZNF7, ZNF70, ZNF700, ZNF701, ZNF703, ZNF704, ZNF705A, ZNF706, ZNF707, ZNF708, ZNF709,
ZNF71, ZNF710, ZNF711, ZNF713, ZNF714, ZNF717, ZNF718, ZNF721, ZNF723, ZNF724, ZNF726, ZNF728, ZNF730, ZNF732, ZNF735, ZNF736, ZNF737, ZNF738, ZNF74, ZNF740, ZNF746, ZNF747, ZNF749, ZNF750, ZNF75A,
ZNF75D, ZNF76, ZNF761, ZNF763, ZNF764, ZNF765, ZNF766, ZNF768, ZNF77, ZNF770, ZNF771, ZNF772, ZNF773, ZNF774, ZNF775, ZNF776, ZNF777, ZNF778, ZNF780A, ZNF780B, ZNF781, ZNF782, ZNF783, ZNF784, ZNF785,
ZNF786, ZNF787, ZNF788P, ZNF789, ZNF79, ZNF790, ZNF791, ZNF792, ZNF793, ZNF799, ZNF8, ZNF800, ZNF804A, ZNF804B, ZNF805, ZNF808, ZNF81, ZNF813, ZNF814, ZNF816, ZNF821, ZNF823, ZNF827, ZNF829, ZNF83,
ZNF830, ZNF835, ZNF836, ZNF837, ZNF839, ZNF84, ZNF841, ZNF843, ZNF844, ZNF845, ZNF846, ZNF85, ZNF850, ZNF852, ZNF860, ZNF862, ZNF865, ZNF875, ZNF878, ZNF879, ZNF880, ZNF888, ZNF891, ZNF90, ZNF91,
ZNF92, ZNF93, ZNF98, ZNF99, ZNFX1, ZNG1A, ZNG1B, ZNG1C, ZNG1E, ZNHIT1, ZNHIT2, ZNHIT3, ZNHIT6, ZNRD2, ZNRF1, ZNRF2, ZNRF3, ZP1, ZP2, ZP3, ZPBP, ZPBP2, ZPLD1, ZPR1, ZRANB1,
ZRANB2, ZRANB3, ZRSR2, ZSCAN10, ZSCAN12, ZSCAN16, ZSCAN18, ZSCAN2, ZSCAN20, ZSCAN21, ZSCAN22, ZSCAN23, ZSCAN25, ZSCAN26, ZSCAN29, ZSCAN30, ZSCAN31, ZSCAN32, ZSCAN5A, ZSCAN5C, ZSCAN9, ZSWIM1, ZSWIM2, ZSWIM3, ZSWIM4,
ZSWIM5, ZSWIM6, ZSWIM7, ZSWIM8, ZSWIM9, ZUP1, ZW10, ZWILCH, ZWINT, ZXDC, ZYG11A, ZYG11B, ZYX, ZZEF1, ZZZ3

Transcription factor: E2F1 (E2F transcription factor 1)
